Organism: Macaca mulatta
Source: Gene Ontology annotations
Aspect: cellular component
Evidence codes: IEA electronic annotation

Genes annotated directly (2):
- XIAP: part of, IEA
- MMP2 (matrix metallopeptidase 2): part of, IEA

Further genes annotated to more specific terms (4):
- PLAT (plasminogen activator, tissue type)
- PLAU (plasminogen activator, urokinase)
- SERPINB6 (serpin family B member 6)
- SERPINE1 (serpin family E member 1)

GO term: protease inhibitor complex
A heterodimeric protein complex that contains a protease inhibitor and a protease; formation of the complex inhibits protease activity.
Identifier: GO:0097179
Parent terms: is a peptidase inhibitor complex
Child terms with annotated genes: serine protease inhibitor complex (4)
